Organism: Xenopus laevis
Source: Alliance of Genome Resources disease annotations
Evidence codes: IEA electronic annotation

Associated genes (2):
- foxc2.L (forkhead box C2 L homeolog): implicated via orthology, IEA based on FOXC2 (Hsa)
- foxc2.S (forkhead box C2 S homeolog): implicated via orthology, IEA based on FOXC2 (Hsa)

Further genes annotated to more specific terms (9):
actb.L, colec11.L, actg1.L, med12.L, actg1.S, actb.S, pnpla6.L, pnpla6.S, phox2a.S

Disease: ptosis
An eye disease characterized by the drooping or falling of the upper or lower eyelid.
Identifier: DOID:0060260
Synonyms: blepharoptoses; blepharoptosis; drooping eyelid; Eyelid Ptoses; eyelid ptosis
Parent terms: is a eyelid disease
Child terms with annotated genes: Baraitser-Winter syndrome (4); Ohdo syndrome (1); 3MC syndrome 2 (1); congenital fibrosis of the extraocular muscles 2 (1); Oliver-McFarlane syndrome (2)
